Organism: Rattus norvegicus
Source: Rat Genome Database disease ontology annotations
Evidence codes: ISO sequence orthology

Genes annotated directly (1):
- Cog3 (component of oligomeric golgi complex 3): ISO from OMIM; ISO from ClinVar PMID:25741868

Disease: congenital disorder of glycosylation type IIbb
A congenital disorder of glycosylation type II that is characterized by global developmental delay, severely impaired intellectual development, microcephaly, epilepsy, facial dysmorphism, and variable neurologic findings and that has material basis in homozygous mutation in the COG3 gene on chromosome 13q14.
Identifier: DOID:0051047
Synonyms: CDG2BB; CDG IIbb; CDGIIBB
Parent terms: is a congenital disorder of glycosylation type II; is a autosomal recessive disease
